Set: clear WBPhenotype:0001010
Species: Caenorhabditis elegans
Database: WormEnrichr library Phenotypes WormBase 2018
Set type: genes associated with a phenotype

Genes (231):
adt-2 agef-1 alg-1 algn-2 apa-2 apl-1 aps-1 arx-2 asg-2 B0513.7 bbln-1 bcs-1 bli-3 bus-24 C16A11.4 C17C3.5 C25A1.16 C47E12.2 C52E4.12 C52E4.7 calu-1 cchl-1 cct-1 cct-2 cct-6
cdgs-1 ceh-6 clr-1 cogc-3 cogc-4 col-177 copb-1 copz-1 cox-15 cox-16 cox-5B cox-6B crb-1 cye-1 cyk-1 cyl-1 cyp-13A8 cytb-5.1 dct-18 ddl-3 din-1 dnc-1 dohh-1 dpy-10 dpy-2
drl-1 duox-2 dve-1 dyn-1 E03H4.8 eas-1 ech-6 egl-19 elt-2 enol-1 epg-5 eps-8 F09E5.11 F10E7.5 F10E7.6 F10E7.9 F23F1.5 F25H2.4 F28C6.8 F37B12.3 F45E6.1 F45H10.2 F52E1.12 F53G12.18 F55F10.1
fah-1 fat-6 fat-7 fath-1 flr-1 gcy-33 gfm-1 glrx-5 gspd-1 gss-1 H41C03.1 hel-1 hmgr-1 hpo-34 hut-1 icd-1 ifa-3 ifo-1 ints-7 klo-1 klo-2 laat-1 lag-2 lam-1 let-607
let-725 let-767 lin-7 lmp-1 lpd-3 M03F4.6 M57.2 mct-6 mdt-15 miz-1 mlt-3 mrp-5 mrpl-37 mrpl-41 mrpl-50 mrps-10 mrps-14 mrps-18.C mrps-2 mtch-1 mua-3 mup-4 mvk-1 natc-1 nhr-25
nhx-2 nmt-1 nola-3 npp-2 npp-21 npp-3 npr-35 ntfc-1 osm-7 osr-1 ost-1 pan-1 pars-2 pbs-3 pbs-6 pcf-11 pdha-1 pdi-2 peb-1 pept-1 pod-2 prp-8 prx-12 prx-5 psd-1
puf-9 pyr-1 qua-1 rab-10 rheb-1 ribo-1 rle-1 rog-1 rpb-6 rpl-35A rpn-11 rpn-6.1 rpt-6 saps-1 sars-2 sart-3 sbp-1 scc-2 sdha-1 sdhb-1 sdhd-1 sec-62 sft-4 skp-1 slcf-1
snap-1 snpc-1.1 snr-3 snr-7 spl-1 spt-5 sqv-2 srg-69 sru-41 sucg-1 swsn-3 syx-18 syx-5 T09A5.5 T14B4.19 T14B4.3 T21B10.3 T24H10.1 taf-1 tag-297 tag-335 tkt-1 tln-1 toc-1 tra-1
ttc-4 uaf-2 unc-116 unc-32 unc-89 usp-39 vab-10 vars-1 vha-4 vha-5 vha-6 vps-35 vps-37 wrn-1 Y113G7A.2 Y11D7A.16 Y37H9A.5 Y38E10A.24 Y38E10A.33 Y47G6A.9 Y48B6A.13 Y51H7BR.8 Y51H7C.41 Y54G11A.17 Y71H2AM.20
Y73B3A.9 ykt-6 zig-6 ZK1127.4 ZK1236.5 ZK1236.9
